Organism: Caenorhabditis elegans
Source: WormBase phenotype annotations

Genes whose perturbation gives this phenotype (1):
- plc-1 (1-phosphatidylinositol 4,5-bisphosphate phosphodiesterase epsilon-1;Phosphoinositide phospholipase C): (allele) WBPaper00043994

Further genes annotated to more specific terms (136):
- 21ur-5298 (ncRNA)
- aaim-1 (Protein aaim-1)
- adp-1
- age-1 (Phosphatidylinositol 3-kinase age-1)
- akt-1 (Serine/threonine-protein kinase akt-1)
- apl-1 (Amyloid-beta-like protein)
- avr-14 (Ig-like domain-containing protein;Neurotransmitter-gated ion-channel ligand-binding domain-containing protein)
- avr-15 (Ig-like domain-containing protein;Neurotransmitter-gated ion-channel transmembrane domain-containing protein)
- bas-1 (Aromatic-L-amino-acid decarboxylase)
- basl-1 (Aromatic-L-amino-acid decarboxylase)
- C32C4.16 (uncharacterized protein)
- C42D8.13 (ncRNA)
- cat-1 (Major facilitator superfamily (MFS) profile domain-containing protein)
- cat-2 (Biopterin-dependent aromatic amino acid hydroxylase family profile domain-containing protein;Tyrosine 3-monooxygenase)
- cat-4 (GTP cyclohydrolase 1)
- ceh-36 (Homeobox protein ceh-36)
- che-1 (C2H2-type domain-containing protein;Transcription factor che-1)
- che-10 (Rootletin)
- che-11 (WD_REPEATS_REGION domain-containing protein)
- che-12 (Crescerin-like protein che-12)
- che-13 (Intraflagellar transport protein che-13)
- che-14 (SSD domain-containing protein)
- che-16
- che-2 (WD_REPEATS_REGION domain-containing protein)
- che-3 (Cytoplasmic dynein 2 heavy chain 1)
- che-6 (Cyclic nucleotide-binding domain-containing protein)
- che-7 (Innexin)
- cln-3.2 (Battenin)
- cmd-1 (Calmodulin;EF-hand domain-containing protein)
- daf-10 (Intraflagellar transport protein 122 homolog)
- daf-11 (Receptor-type guanylate cyclase daf-11;guanylate cyclase)
- daf-19 (RFX-like transcription factor daf-19)
- daf-2 (Insulin-like receptor subunit beta;Protein kinase domain-containing protein;receptor protein-tyrosine kinase)
- daf-25 (Dauer abnormal formation protein 25)
- daf-6 (SSD domain-containing protein)
- dat-1 (Sodium-dependent dopamine transporter)
- dhs-1 (Retinol dehydrogenase 12-like)
- dop-1 (Dopamine receptor 1)
- dop-2 (Dopamine receptor 2)
- dop-3 (Dopamine receptor 3)
- dyf-1 (Tetratricopeptide repeat protein 30 homolog)
- dyf-11 (TRAF3-interacting protein 1)
- dyf-13 (Intraflagellar transport protein 56 homolog)
- dyf-2 (WD repeat-containing protein dyf-2)
- dyf-3 (Clusterin-associated protein 1 homolog)
- dyf-4 (Protein dyf-4)
- dyf-5 (Serine/threonine-protein kinase dyf-5)
- dyf-6 (Intraflagellar transport protein 46 homolog)
- dyf-7 (Protein dyf-7)
- dyf-9
- eat-4 (Major facilitator superfamily (MFS) profile domain-containing protein;putative vesicular glutamate transporter eat-4)
- egl-32
- egl-4 (cGMP-dependent protein kinase;cGMP-dependent protein kinase egl-4)
- egl-9 (Hypoxia-inducible factor prolyl hydroxylase)
- F26D11.17 (ncRNA)
- frh-1 (Frataxin, mitochondrial)
- gcy-1 (Receptor-type guanylate cyclase gcy-1)
- gcy-14 (Receptor-type guanylate cyclase gcy-14)
- gcy-22 (Receptor-type guanylate cyclase gcy-22)
- gcy-27 (Receptor-type guanylate cyclase gcy-27)
- gcy-33 (Soluble guanylate cyclase gcy-33;guanylate cyclase)
- gcy-34 (Soluble guanylate cyclase gcy-34)
- gcy-4 (Receptor-type guanylate cyclase gcy-4)
- gcy-6 (Receptor-type guanylate cyclase gcy-6)
- glr-1 (Glutamate receptor 1)
- glr-2 (Glutamate receptor 2)
- goa-1 (Guanine nucleotide-binding protein G(o) subunit alpha)
- gpb-1 (Guanine nucleotide-binding protein subunit beta-1;WD_REPEATS_REGION domain-containing protein)
- gpc-1 (Guanine nucleotide-binding protein subunit gamma)
- grk-2 (G protein-coupled receptor kinase 2)
- heri-1 (Chromo domain-containing protein)
- hif-1 (Hypoxia-inducible factor 1;PAS domain-containing protein)
- hlh-17 (Helix-loop-helix protein 17)
- hpo-8 (Very-long-chain (3R)-3-hydroxyacyl-CoA dehydratase hpo-8)
- ins-1 (Insulin-like peptide INSL5)
- K01A2.12 (MiRP K channel accessory Subunit)
- kars-1 (Lysine--tRNA ligase)
- kvs-1 (BTB domain-containing protein)
- lgc-54 (Ligand-Gated ion Channel)
- lsy-6 (ncRNA)
- mdss-1 (Recep_L_domain domain-containing protein)
- mec-1 (BPTI/Kunitz inhibitor domain-containing protein;CRE-MEC-1 protein;Papilin)
- mec-2 (Band 7 domain-containing protein;Mechanosensory protein 2)
- mec-8 (RRM domain-containing protein)
- mihp-1 (MIP-1-5)
- mod-1 (Serotonin-gated chloride channel mod-1)
- mod-5 (Transporter)
- mor-1
- mor-2
- mps-1 (MiRP K channel accessory Subunit)
- mps-2 (MiRP K channel accessory Subunit)
- mps-3 (MiRP K channel accessory Subunit)
- ncs-1 (Neuronal calcium sensor 1)
- nhr-27 (Nuclear hormone receptor family member nhr-27)
- nhx-5 (Sodium/hydrogen exchanger)
- nhx-8 (Sodium/hydrogen exchanger)
- nmr-1 (LITAF domain-containing protein)
- nsy-1 (Mitogen-activated protein kinase kinase kinase nsy-1;mitogen-activated protein kinase kinase kinase)
- ntc-1 (Nematocin)
- ntr-1 (G-protein coupled receptors family 1 profile domain-containing protein;Nematocin receptor 1)
- ocr-2 (Ion transport domain-containing protein)
- odr-1 (guanylate cyclase)
- odr-3 (Guanine nucleotide-binding protein alpha-17 subunit)
- osm-1 (Intraflagellar transport protein osm-1)
- osm-3 (Osmotic avoidance abnormal protein 3)
- osm-5 (Intraflagellar transport protein 88 homolog)
- osm-6 (Intraflagellar transport protein 52 C-terminal domain-containing protein)
- osm-9 (Ion transport domain-containing protein)
- pbo-4 (Na(+)/H(+) exchanger protein 7)
- pdk-1 (3-phosphoinositide-dependent protein kinase 1)
- ptl-1 (Microtubule-associated protein)
- rgs-2 (RGS domain-containing protein;Regulator of G-protein signaling rgs-2)
- rgs-3 (RGS domain-containing protein;Regulator of G-protein signaling rgs-3)
- rict-1 (RICTOR_N domain-containing protein;Rapamycin-insensitive companion of mTOR domain-containing protein)
- scc-2 (Nipped-B-like protein scc-2)
- ser-1 (G-protein coupled receptors family 1 profile domain-containing protein)
- ser-7 (G-protein coupled receptors family 1 profile domain-containing protein)
- sinh-1 (Stress-activated map kinase-interacting protein 1 homolog)
- skn-1 (BZIP domain-containing protein;Protein skinhead-1)
- sls-2.5 (ncRNA)
- sprr-2 (Sex peptide receptor-related protein 2)
- tax-2 (Cyclic nucleotide-binding domain-containing protein)
- tax-4 (Cyclic nucleotide-gated channel)
- tax-6 (Serine/threonine-protein phosphatase 2B catalytic subunit)
- tba-5 (Tubulin alpha chain)
- tbb-4 (Tubulin beta-4 chain)
- tph-1 (Biopterin-dependent aromatic amino acid hydroxylase family profile domain-containing protein)
- ttx-7 (Inositol monophosphatase ttx-7)
- unc-7 (Innexin;Innexin unc-7)
- unc-86 (Transcription factor unc-86)
- vab-3 (Paired box protein 6 homolog)
- vps-54 (Vacuolar protein sorting-associated protein 54)
- W02B3.8 (ncRNA)
- Y18D10A.28 (ncRNA)
- Y48G1A.8
- ZK1290.18 (ncRNA)

Phenotype: aqueous chemosensory response variant
Animals exhibit variations in response to water-soluble chemicals, compared to control.
Identifier: WBPhenotype:0001443
Parent terms: is a chemosensory response variant
Child terms with annotated genes: aqueous positive chemotaxis variant (88); aqueous adaptation defective (48); aqueous negative chemotaxis variant (14); aqueous compound discrimination defective (3)
